Organism: Homo sapiens
Source: Harmonizome dataset GO Molecular Function Annotations 2023
Set type: molecular function
Association: gene-molecular function associations from curated gene annotations
Measurement: association by literature curation

Genes (7):
- HRH3 (histamine receptor H3)
- CHRM1 (cholinergic receptor muscarinic 1)
- CHRM3 (cholinergic receptor muscarinic 3)
- HRH4 (histamine receptor H4)
- CHRM5 (cholinergic receptor muscarinic 5)
- CHRM2 (cholinergic receptor muscarinic 2)
- CHRM4 (cholinergic receptor muscarinic 4)

Gene list: G protein-coupled acetylcholine receptor activity
Combining with acetylcholine and transmitting the signal across the membrane by activating an associated G-protein; promotes the exchange of GDP for GTP on the alpha subunit of a heterotrimeric G-protein complex. (Gene Ontology, GO_0016907)
Link: http://amigo.geneontology.org/amigo/term/GO:0016907
